RARB (retinoic acid receptor beta)
Homo sapiens, ChEA3, ARCHS4 co-expression library

Content: the 300 genes whose expression follows the factor's most closely across public RNA-seq samples

Co-expressed genes (300):
GCSHP1, HNRNPCP9, MTND5P4, OTC, FAUP2, SELENOV, KRT222, SLCO1B3, TEX28, OR2B11, TGFB2, SMLR1, POM121L4P, CPN2, CDADC1, IGLJ5, LAMB1, ENAH, NDUFB5P1, ITGAV, GPRC5C, PTPN13, FREM3, LGR4, ARHGAP42,
LEFTY2, POMK, CDH11, ZNF571, DLC1, MPDZ, LRIG3, GLIS3, PACRG, ALDH1A1, SERPINA11, GSTO3P, PLS3, NCKAP1, POU5F1P7, CALM2, TNFRSF19, MFAP2, OSTC, MCC, BMPR2, DKK2, TJP1, COL5A2, COL21A1,
DHRS3, COX5BP8, MID1, NEBL, ZNF705A, ADGRL2, ADAMTS12, TSPAN6, DOCK1, BMP2, SLC8A1, DGKI, ZNF91, CECR7, LIFR, GPC6, DDTP1, MYH10, MORF4L2, CALU, RHOBTB1, GNG12, CFL2, RGS8, IGF1,
CIBAR2, SPTBN1, CRIM1, ANO3, AGTR2, FAT3, RBFOX2, MYO9A, ADAMTS9, CALD1, LAMA4, FZD5, DMD, FSTL1, PGM3, PLOD2, PDZRN3, CTNNB1, TANC1, RYR2, PTGR1, NRP2, RANBP17, AKR1B10, CDH2,
FERMT2, DLG1, COL3A1, ARHGAP5, RHOBTB3, DST, TPM1, PSD3, JCAD, RAI14, COL4A5, PAPSS1, CYP26B1, CD53, HACD3, UBA2, ABCD1P5, LCP1, NID2, PTPN21, NUDT4, TMTC2, EXOC6B, TEAD1, PITX2,
TMEM98, CYP4X1, LAPTM5, PSD4, FBN2, DYNC2H1, HCLS1, FAT4, HHIP, WDFY3, WFDC2, NYNRIN, GAPDHP51, FGF6, PTPN6, PTPRM, DCHS1, GRPR, TECRL, UNC13D, SEMA3E, FNTA, PRKACG, UBA52, PRSS23,
GPX8, EDNRA, CSK, AP3B2, ADAMTSL1, DGKH, TBL1XR1, ANKRD50, CBX3P9, DHH, PTPN12, DSTN, FZD2, RAC2, GUCY1A2, FILIP1, PRICKLE2, PLCB1, RPS28P1, ARPC1B, LCP2, ARHGAP4, GMFG, TLN2, WDR72,
RPL29P28, NUAK1, PAFAH1B1, ARHGAP29, PLPP6, SESN3, GATA4, ARHGAP30, SNAI2, RHOG, LRP6, ADAMTS6, SPTLC3, ARHGAP45, LAMC1, CORO1A, PARVG, ZNF285, PTPRG, SPARC, RBMS3, GXYLT2, LAPTM4B, RGN, FLRT3,
HOXB1, SLIT3, IL6ST, DDC, DDR2, NREP, ALPK2, NEO1, STK10, LSP1, RRM2P2, TMC6, GPSM3, AKR1C3, SRIP2, PALLD, GMIP, PDLIM5, RDX, COL4A4, AMOTL1, KRT28, DEF6, HLA-E, ACAP1,
RPS9, DZIP1, CAMSAP2, MRPL3, B2M, SLC25A47, ADAM23, RAB23, PARVA, FMNL1, ITGB1, FERMT3, SASH3, SPN, LUM, GRK6, TUB, ARHGDIB, MYO1G, AKT3, FZD1, FAU, WASL, CCN2, TMEM263,
BICC1, DOCK2, ITPRID1, NTN4, ARHGEF1, PLK2, OR10J3, CEP162, CYP46A1, PHLDB2, ARRB2, TAX1BP1, NEK10, DGKB, EEF1D, HMGN2P40, CD37, PTPRD, NF1, GRK2, SRIP3, ALCAM, TMC8, PDE1C, STXBP2,
PSMB10, MOS, BNC2, ACKR3, ADGRE5, PRR13, SH3BP1, KALRN, LIMD2, ITGB2, RIN3, MYOCD, MOB3A, TRIM2, TULP4, FMN2, MTUS1, CCKBR, IKZF1, UNC13B, TAP1, FXYD5, FRMD6, LTBP1, RASSF5
